Organism: Danio rerio
Source: FishEnrichr library Phenotype GeneRIF Predicted zscore
Set type: genes predicted for the term from their co-expression with genes already linked to it

Genes (91):
- lamb1a (laminin subunit beta 1a)
- cdkn1ca (cyclin dependent kinase inhibitor 1Ca)
- smyd1b (SET and MYND domain containing 1b)
- smad1 (SMAD family member 1)
- vclb (vinculin b)
- ptch2 (patched 2)
- ism1 (isthmin 1)
- mmp2 (matrix metallopeptidase 2)
- dtnba (dystrobrevin, beta a)
- hmcn2 (hemicentin 2)
- foxc1a (forkhead box C1a)
- rpl22 (ribosomal protein L22)
- zbtb16a (zinc finger and BTB domain containing 16a)
- cav1 (caveolin 1)
- znf503 (zinc finger protein 503)
- rpl36 (ribosomal protein L36)
- cdon (cell adhesion associated, oncogene regulated)
- cav3 (caveolin 3)
- creb3l2 (cAMP responsive element binding protein 3 like 2)
- wls (Wnt ligand secretion mediator)
- gata5 (GATA binding protein 5)
- zeb1b (zinc finger E-box binding homeobox 1b)
- lfng (LFNG O-fucosylpeptide 3-beta-N-acetylglucosaminyltransferase)
- myh10 (myosin, heavy chain 10, non-muscle)
- mmp15b (matrix metallopeptidase 15b)
- fzd2 (frizzled class receptor 2)
- rock2a (rho-associated, coiled-coil containing protein kinase 2a)
- smo (smoothened, frizzled class receptor)
- slit3 (slit homolog 3 (Drosophila))
- boc (BOC cell adhesion associated, oncogene regulated)
- lum (lumican)
- sox9a (SRY-box transcription factor 9a)
- cxcl12b (C-X-C motif chemokine ligand 12b)
- angptl2b (angiopoietin like 2b)
- pou3f2b (POU class 3 homeobox 2b)
- ascl1a (achaete-scute family bHLH transcription factor 1a)
- dusp6 (dual specificity phosphatase 6)
- gpc4 (glypican 4)
- tnnt3a (troponin T type 3a (skeletal, fast))
- pard6gb (par-6 family cell polarity regulator gamma b)
- igf2bp1 (insulin like growth factor 2 mRNA binding protein 1)
- hoxd4a (homeobox D4a)
- smyhc1 (slow myosin heavy chain 1)
- sox11a (SRY-box transcription factor 11a)
- frem3 (Fras1 related extracellular matrix 3)
- amotl2a (angiomotin like 2a)
- lama5 (laminin subunit alpha 5)
- ephb4b (eph receptor B4b)
- tnnt2c (troponin T2c, cardiac)
- dla (deltaA)
- net1 (neuroepithelial cell transforming 1)
- serpinh1b (serpin peptidase inhibitor, clade H (heat shock protein 47), member 1b)
- krt8 (keratin 8)
- dld (deltaD)
- col1a1b (collagen, type I, alpha 1b)
- ackr3b (atypical chemokine receptor 3b)
- adgra2 (adhesion G protein-coupled receptor A2)
- ephb4a (eph receptor B4a)
- mdka (midkine a)
- jam3b (junctional adhesion molecule 3b)
- yap1 (Yes1 associated transcriptional regulator)
- col18a1a (collagen type XVIII alpha 1 chain a)
- neurog1 (neurogenin 1)
- meis1b (Meis homeobox 1 b)
- fgfr2 (fibroblast growth factor receptor 2)
- sulf1 (sulfatase 1)
- sec31a (SEC31 homolog A, COPII coat complex component)
- frem1b (Fras1 related extracellular matrix 1b)
- ajuba (ajuba LIM protein)
- notch3 (notch receptor 3)
- epha4a (eph receptor A4a)
- wnt5b (wingless-type MMTV integration site family, member 5b)
- mmp14a (matrix metallopeptidase 14a (membrane-inserted))
- alcama (activated leukocyte cell adhesion molecule a)
- unc45b (unc-45 myosin chaperone B)
- gli2a (GLI family zinc finger 2a)
- plod1a (procollagen-lysine, 2-oxoglutarate 5-dioxygenase 1a)
- cdh2 (cadherin 2, type 1, N-cadherin (neuronal))
- col4a5 (collagen type IV alpha 5 chain)
- col4a6 (collagen, type IV, alpha 6)
- naca (nascent polypeptide associated complex subunit alpha)
- pdgfra (platelet-derived growth factor receptor, alpha polypeptide)
- prdm12b (PR domain containing 12b)
- foxc1b (forkhead box C1b)
- col1a1a (collagen, type I, alpha 1a)
- fzd7a (frizzled class receptor 7a)
- fras1 (Fraser extracellular matrix complex subunit 1)
- meis3 (myeloid ecotropic viral integration site 3)
- flncb (filamin C, gamma b (actin binding protein 280))
- hapln1a (hyaluronan and proteoglycan link protein 1a)
- gli2b (GLI family zinc finger 2b)

Gene list: endocardial cushion
